Organism: Homo sapiens
Source: Harmonizome dataset CTD Gene-Chemical Interactions
Set type: chemical
Association: gene-chemical associations by manual literature curation
Measurement: association by literature curation

Genes (12):
- CYP3A4 (cytochrome P450 family 3 subfamily A member 4)
- SLC22A2 (solute carrier family 22 member 2)
- TNF (tumor necrosis factor)
- KCNH2 (potassium voltage-gated channel subfamily H member 2)
- HTR2C (5-hydroxytryptamine receptor 2C)
- HTR1A (5-hydroxytryptamine receptor 1A)
- CASP3 (caspase 3)
- IL1A (interleukin 1 alpha)
- ABCB11 (ATP binding cassette subfamily B member 11)
- CASP7 (caspase 7)
- IFNG (interferon gamma)
- CYP3A5 (cytochrome P450 family 3 subfamily A member 5)

Gene list: nefazodone
A triazole that has formula C25H32ClN5O2. (Chemical Entities of Biological Interest Ontology, CHEBI_7494)
Link: http://ctdbase.org/detail.go?type=chem&acc=C051752
